negative regulation of MAPK cascade (GO:0043409)
Caenorhabditis elegans, WormEnrichr library GO Biological Process AutoRIF Predicted zscore

Set type: genes predicted for the term from their co-expression with genes already linked to it

Genes (200):
aat-5, abts-3, acy-1, acy-3, aex-3, apl-1, asd-2, atgp-1, B0198.3, bam-2, bug-1, C02B10.3, C11E4.6, C14A4.12, C34F6.10, camt-1, cca-1, ccb-1, ccch-1, cdh-1, cdk-14, ceh-18, cfi-1, ckr-2, clip-1,
cpna-5, ctbp-1, daf-5, ddr-2, deb-1, dep-1, dgk-1, DH11.5, dlk-1, dnbp-1, dyc-1, dyn-1, dys-1, egl-10, egl-15, egl-19, egl-2, egl-30, egl-44, egl-8, eps-8, exc-5, exc-7, F14B8.5, F21D12.3,
F26F12.3, F28E10.1, F32B5.7, F33G12.6, F42C5.9, F43B10.1, F54E4.3, F57A8.1, feh-1, fln-2, fmil-1, frm-3, frm-7, gar-3, gbb-1, gfrl-1, gid-2, gpb-1, gpcp-1, H10E21.5, hda-4, hif-1, hlb-1, hlh-30, ifbp-1,
inx-1, inx-5, jac-1, jph-1, K05F1.6, K09F5.6, kcc-2, kin-1, kin-2, kin-29, kin-36, klp-4, kvs-5, ldb-1, lec-3, let-756, lev-10, lim-9, lin-14, lin-17, lin-2, lin-59, mca-2, mef-2, miz-1,
mpz-1, mrp-1, myo-2, ncx-2, nep-11, nep-2, nep-21, nep-26, nfki-1, nhr-1, nhr-14, nhr-3, nhr-45, nlg-1, nrx-1, par-1, pat-12, pat-2, pde-4, pef-1, pes-4, pitp-1, plc-1, plx-2, pqn-62,
ptl-1, ptp-1, ptp-3, ras-1, rgs-6, rig-3, rpy-1, saeg-1, scd-1, sem-4, shn-1, sipa-1, slo-1, sma-9, snf-11, soc-2, sorb-1, spv-1, srr-4, sup-12, sup-37, syd-1, syg-1, T12A7.2, T13H5.1,
T19C3.4, T21B6.3, T23F2.2, T28D6.4, tag-278, tax-6, tmem-184, tmem-24, tom-1, tpa-1, tub-2, twk-8, uig-1, unc-1, unc-10, unc-103, unc-13, unc-14, unc-16, unc-18, unc-36, unc-43, unc-44, unc-49, unc-53,
unc-68, unc-7, unc-70, unc-73, unc-79, unc-80, unc-82, unc-83, unc-9, unc-96, vab-3, W03G11.4, W05F2.4, W06H8.6, wdr-62, Y34B4A.4, Y43E12A.2, Y47A7.2, Y54G2A.26, Y64G10A.7, Y97E10AR.1, zag-1, ZC190.4, zfh-2, zfp-1
